Set: TE441T
Species: Homo sapiens
Database: Harmonizome dataset CCLE Cell Line Gene Expression Profiles
Description: disease: rhabdomyosarcoma (Cell Line Ontology, CLO_0009303)
Set type: cell line
Association: gene-cell line associations by differential expression of gene across cell lines
Measurement: gene expression by microarray

High expression (510):
SLC24A4, SCARA5, EBF2, SCNN1B, PKNOX2, TMEM132C, TACR3, WNK3, OLFM2, ARHGEF15, NHSL1, PCSK6, UST, ETV4, ZNF182, MAPK8IP3, FOXC2, PAK6-AS1, SHC3, DLGAP2, TECTA, PARD6G, EXD1, CNTNAP1, ACSF2,
PER2, ELFN1, IDI2-AS1, KCNJ12, MCC, MAMLD1, SHC4, ETV5, ZNF217, HCRTR1, SNAPC2, AP2A2, ICOSLG, TLCD3A, AHRR, HDAC5, MRI1, POLE, TARS3, GGN, RAB2A, FOXN3, ETV1, LHX2, PDZD2,
DUSP12, NPTX2, LRRTM4, TMEM164, TMEM132E, PTPN9, GFRA2, LOC100505776, FAM9A, LIM2, RTL9, NATD1, COL9A1, FGD5, SPMIP8, EP400, ZFHX2, RHEBL1, PI4K2A, SAMD14, CDC14A, MAMDC4, GLI3, MARCHF3, BPI,
MAP1S, LOC388780, RHBDL2, VGF, CECR2, LINC00311, RBPJ, DIO3, ADPRHL1, ZNF423, SPRED2, MPC1, TGFB3, ETS1, UNC13A, ABTB2, GCNT2, CD276, EP300, SCN4B, SHISA3, CDH9, RASIP1, CAMK1G, ZNF215,
CALM2, ATXN1, HOXC13, CCNG1, CDON, COLEC11, NKX2-5, WNK4, KLF9, SGTB, HEY1, DUSP7, C2CD4C, ASAP3, HMX1, RABL6, PCOLCE2, ASB6, PXDN, DKK2, MOSPD1, SCNN1G, SHISA9, MAX, PPP3CA,
TCF7L1, ABCC12, SPATA22, PDPN, PSMD5, LOC340074, ZIC1, WT1-AS, ADARB2-AS1, NRBP2, MIA3, FKBP1B, FLT4, WT1, RAPH1, AMOT, SLAIN2, ADRA1D, RAB14, TCF7L2, LRP8, PEG3, GLYATL1, CBLN2, ADD3,
HIP1, CALB1, WSCD1, GPC6, FGF13, RBM5, HBP1, OLIG2, TIAM1, MATCAP1, SALL1, CACNA2D2, AAMDC, USP31, CCDC63, SIRAL2, PIP4K2B, EVI5L, TGM3, TLL2, CDO1, GRIP1, UBTD2, ZNF436, FLRT2,
LGR5, LGR4, LHX4, KCNJ10, PSMG3, SLC12A5, BMPR2, SAC3D1, EXOG, LRRC4C, FAM43B, CRY1, CRH, ZNF706, ELSPBP1, IFT54, SHC2, MAP2K3, CPZ, ASTN1, CHD7, HIVEP1, ZKSCAN5, SUMO1, ARVCF,
PAPSS1, BECN1, DCC, GPR4, HDIP1, SPON2, CD99P1, SPRED1, LOC100507642, LINC00473, PDK3, ASMTL, PLCXD1, GMEB2, STX6, ECHDC3, MAGED2, SFT2D1, UBASH3B, FILIP1, FGFBP3, ROCK2, DLL4, VMO1, CLEC3B,
PXMP2, DOLPP1, TRIM32, CCNT2, EPPIN, ARHGAP21, ACVRL1, TMEM72-AS1, ALX1, MAST2, GCM2, LOC100506718, SLC7A1, RAI1, TRAPPC9, RSF1, CLEC3A, OLFM3, GPHN, MMP27, HS3ST6, CLN8, EMC2, RERE, SPAG9,
FZD7, HOOK3, NOVA1, PHPT1, RPS6KA2, LOC100130705, NRXN3, SRRM1, EPHB3, RSPO2, NETO2, SYNGR3, PLXNA4, PEG3-AS1, VCAN, S1PR5, HIC1, CTNNB1, IRX2, TPM3, TGFBR3, EPAS1, TRA2A, KIRREL2, RSRP1,
ZNF788P, NCAM1, RANBP3L, CDCA2, STOM, RHOBTB2, FBXW5, FOXC1, JRK, PLCD1, CRAT, SEC16A, DOCK5, USP22, UBP1, DAB1, EPHX2, SLC17A7, VAT1L, BMAL1, CDH4, XCL1, DPYSL4, FAR1, TNRC6C,
NCOA2, PLCD4, ZBTB46, DBIL5P, USP27X, USP10, BRINP2, TMEM145, OLFM1, EDA2R, DISP3, EEF1A1, SRSF3, HDGFL2, PRKAA2, GABBR1, MRGPRX3, NCALD, EPHA3, RGS20, GLYATL2, TLE3, BAHD1, PCDH12, ZC3HAV1,
MICB, PTPDC1, UBE2Q1, LOC100130856, ROBO1, AFF1, TXNDC16, NHEJ1, CD99, LOC100506504, ARG2, EPHA8, SLC8A2, ZBTB8B, SASH1, PRKAR1A, KCTD7, LGI1, OSBPL8, TXNDC15, ACAT2, ABCA4, TMEM204, EPC2, STAC2,
PRPSAP1, HNRNPK, TRPV3, DENND1A, TMEM245, SPEN, TLE1, BACE1, PTPA, ITPRIPL2, XKR4, ADAMTS9, ZBTB2, IGF2R, AMFR, STK25, WNK1, TRBV25-1, TULP4, DACT3, APPL1, MYCBP2, WASF3, NCKAP5, EIF4E,
MIER3, FOXP2, CCDC34, CAPRIN1, CBS, TPPP, CEP131, DIDO1, IRX1, DLX1, ANGPT2, GRIN3B, HSD17B12, PAQR9, PLVAP, ELP3, BRPF1, MORF4L1, MEIS3, PIMREG, ISLR, ZNF354C, DYNLT1, MAP2K1, ZBTB34,
CHD5, PURA, CGRRF1, SMAD7, DPF1, IFNAR1, CA11, ERF, SPRY4, ABCA13, BID, CSRNP2, INPP5F, SIN3A, DPP6, GNRH1, PRICKLE2, SAPCD2, TANC2, C5orf24, PPP1R13B, SERF2, SLIT2-IT1, PRKAR2B, SSBP3,
LPCAT1, SYNJ2, MOCS1, CCDC97, SLC25A33, CALCRL, DEFB121, SEPTIN11, HIPK3, DPYSL2, SUGP2, HPS3, GPR162, VPS25, LRP6, TET1, LINC02880, TTC9B, LOC643355, NLGN2, NSD1, TRIM2, EDF1, ZNF609, ANKFY1,
NF1, GPR37, RIF1, TAF3, RAB3GAP1, RIT2, EFEMP1, KAT6A, ST13, PCDHGC3, KIAA1549L, NKX2-3, RRM2B, PLRG1, STK32B, SULT1C4, SET, BEND5, CORO2B, GAREM2, COL2A1, ZFR2, ADCY1, RTN4RL2, PPP6R3,
CCDC85C, IREB2, SLIT2, CATSPERG, DOK4, KPNB1, CCDC25, CTNNBIP1, SLC1A6, LOC100505797, EFR3B, SHISA8, COL5A3, GRAMD1C, DNMT3B, PDZRN3, MIEF1, RIN2, RGS9, UAP1L1, TWIST2, ADAMTS9-AS1, HEY2, PHLPP1, TAFA1,
KRAS, FBXO11, KHDRBS3, HS3ST2, ENO1, C1QL1, C11orf96, RICTOR, DACH1, SLC25A25

Low expression (231):
NDUFB5, PCK2, PRKRA, NAXE, WDR53, FASTKD1, DAP, DTWD1, MRPL47, KLHL2, TRAPPC3, TMEM192, MRPS15, LY6D, AGA, ABCB7, C14orf93, POLR2H, HDAC1, PPP1R2, PACSIN3, ZDHHC4, LIMA1, ADK, PRCP,
SIPA1L1, CAMKMT, SNHG8, KIAA0319L, DHRS7, TRIT1, LSG1, HLA-C, SLC25A26, BICD1, VPS8, FKBP14, METTL23, PLEKHA2, MTX2, OPN3, PARL, IFT57, URI1, METTL15, PLGRKT, MRPL52, SDC4, GRK1, PITPNM1,
HLA-J, LITAF, CD47, HSD17B11, TMEM205, BBX, TSLIG1, GNL2, PIGX, ABRACL, TAF10, OSTM1-AS1, DDHD1, MAPKAPK5-AS1, TRAF3IP2, ETFRF1, SAT1, ITPRID2, NUDT19, CSRP1, B4GALT4, DENND1B, MECR, KRT10, AGO3,
CRYBG3, SNHG12, SERTAD2, ZNF684, UPF3B, BCL2L1, IGHV1-2, NEDD4, HAND2, ENTPD6, F13B, JMJD1C, NSUN3, HK2, SDCBP, CTSC, CDCA7L, KRTCAP2, THUMPD2, HLA-B, ALCAM, MLH3, AP5M1, MAP3K5, MCCC1,
GNPTAB, GSTO1, EHHADH, CLEC10A, DLG1, OFD1, OR3A2, NLRX1, MID1IP1, LOC100294362, ALG3, USP32, RIOX1, PELI1, LOC90784, ZNF593, FAM162A, GALK2, CDK6, AIG1, HLA-A, DERA, STK38L, SLC7A11, ZXDA,
EIF3I, GLRX, PKP4, NT5DC1, FAAH, GTPBP8, HLA-F, IGLL3P, DDRGK1, DCUN1D1, PPM1K, PRDM5, RCCD1, EPB41L4A-AS1, TRIM25, SDCCAG8, JUNB, KICS2, NLN, FTL, YTHDF2, ARV1, PLEKHA8P1, SLC39A11, LOC100130452,
RIOX2, CRYL1, RAPGEF2, FKBPL, NR2F1, DNAJC10, VAMP7, CFAP36, TMEM42, ARL6, PIGV, LIPA, SNORD104, EIF2B5, NCBP2, FXYD4, DYRK4, ABITRAM, TNFRSF21, CASC2, SSR3, LTB4R2, PHACTR4, ALG14, SPSB2,
METTL1, PMAIP1, ELF4, SUSD1, MIPEP, GPHA2, RO60, DRC8, L3MBTL3, HIVEP2, ATP11B, MPLKIP, VCF2, AGL, SUPT3H, GOLPH3L, HINT1, IL27RA, ITPA, RSPH9, CLDN10, STAMBPL1, EFCAB7, TRAPPC12, PTRH2,
COG6, NIT2, TSPAN6, MYD88, NDUFAF5, CISD3, GGH, S100A6, FAM3B, NDFIP2, PAAF1, GPN2, TRIM14, SNORA61, TAOK3, ITPR3, PSMD2, CLN5, CIB1, TMEM267, CISD1, KIF19, BTN2A1, MDN1, KIF21A,
OSBPL3, RD3, RPL22L1, DIPK1A, LOC100507443, JMJD8
